Organism: Homo sapiens
Source: Harmonizome dataset CTD Gene-Disease Associations
Set type: disease
Association: gene-disease associations by manual literature curation
Measurement: association by literature curation

Genes (491):
ADCY8, DCTN1, SLC6A4, CYP3A4, ABCB1, CYP2D6, CASP3, KCNH2, BDNF, HTR2C, FOS, TNF, CAT, SLC22A2, PRL, HTR1A, HMGCS1, BCL2, CYP2C19, MAPK1, IL6, NR3C1, TAGLN, HTR2A, VEGFA,
JUN, GSK3B, CTNNB1, CASP7, MAPK3, PENK, INS, CREB1, TH, BAX, NPY, GDPD3, SLC2A3, FSHB, NUPR1, DEPP1, SERPINA3, DRD2, CYP2C9, NOS2, DUSP1, RELA, SCD, FABP1, MAPK8,
CRH, CYP1A2, IL1B, GRIN2A, CCND1, GAL, TP53, ARC, CYP2C8, GSTP1, INHBE, IFNG, SREBF1, GNAI2, ABCC1, RGS2, GABRA1, GFAP, EGR1, ASNS, SLC6A3, GAD1, GABRG2, SOD1, GRIN2B,
NR1I2, NR0B2, FAS, WIPI1, GRIA2, NR3C2, NFKB1, CYP17A1, ATP1A1, CYP3A5, SERPINI1, CYP1A1, DRD1, LSS, MAOA, MSMO1, MAPK14, CYP2E1, MAP1A, INHA, CDK5, POMC, SOD2, IGFBP5, ALDH1A1,
S100A9, CYP19A1, FNDC4, GOT2, CAMK4, PPP1R1B, GRIK2, GAD2, GLUL, LHB, STMN1, MAOB, IGFBP3, IL10, CDKN1B, CYP2B6, KCNJ3, CDKN1A, MMP2, DBH, HOMER1, AP1S1, CCL2, UGT1A1, SREBF2,
CYCS, MMP9, EFNB1, MBP, PPP3CA, CAMKK2, NR4A2, IL2, ST13, AR, RGS4, ADORA1, EGR2, MYC, SLC1A3, IGF1, EFNB3, TAC1, AKT1, NPY1R, GRIA1, DCAF8, PLCB1, CASP9, AGT,
HSD11B1, GRIN1, SLC18A2, DKK1, EGFR, LDLR, CAMK2A, CXCL8, JAK1, GAP43, NR2F1, GSTM1, MKI67, CCND3, WFS1, APP, GPX3, PDE4B, NTRK2, GJA1, DRD3, RELN, HRH1, GABRB3, PLP1,
LEP, ABAT, ATP6V1B2, FZD5, BGLAP, EGR3, ABCG2, DDIT3, GNAS, FOSB, CTSD, LOX, NFE2L1, HTR1B, PTGS2, GABRB2, PARP1, TGFBR2, VCAM1, DNAJC15, ASS1, MAP2, ABCC2, HMGCR, SLC1A1,
HSPD1, PRKCE, RB1, PRKCB, COMT, HPN, TNFRSF11B, HSD11B2, IGFBP4, SLC22A7, CASP8, PCDH7, PPARG, BCL2L11, HMBS, MAP2K2, HSPA8, PRKACA, BET1L, RRM2, SLC22A3, JUNB, OXTR, PGR, CYP11A1,
RALGPS2, CCL5, GRM1, DNAJC5, NPPA, HMOX1, CNR1, FADS2, SGK1, GIPC1, GRIK5, MMP13, NEFH, KLF4, SLC1A2, RPS6KA3, RASGRF1, FOXO1, IGFBP1, GNAI1, ASAH1, CSNK2A1, PSAP, SLC39A8, SLC17A6,
DTX4, ITPR1, SLC6A6, NPTX2, UGT2B17, ACADM, SLC22A1, EIF2S1, LPL, KCNJ5, MRPS18B, IGF1R, POR, CYP2A6, CSF1R, AIFM1, CPN1, CTSL, NCAN, KCNJ6, GALNT16, COL1A1, FDFT1, WNT5A, SQLE,
GABRD, NEXN, SLC2A5, ATP1A3, PER1, EFNA2, PLXND1, DPF1, ABCB11, SLC7A8, CTSK, TKT, PLA2G4A, HDC, CST3, PKNOX2, EFNA1, DPYSL3, PRKCA, PKM, STAT3, EIF4B, ADCY7, TACSTD2, NTS,
LRRN1, IL1A, NGFR, ADRB1, NGF, MAP2K1, BCL2L1, RXRG, MAP2K5, GDF10, AKT2, TUBA1A, QARS, ISLR, ALDOC, DUSP8, MEF2A, FOSL2, GH1, SULT1A1, PLAT, PTEN, GSK3A, PRKAR2B, SPSB1,
TEX261, NOP53, PPP2R2C, IGF2, ITGAM, SIGMAR1, EEF1A1, FGFR3, PER2, SLIT2, DLAT, XDH, SLC2A4, UCHL1, INSIG1, CDKN2C, SPP1, HSPA1B, OPRM1, TGFB2, HRAS, TFRC, SYT11, HOXA10, EYA2,
RGS3, ME1, KPNB1, VDR, LAMC1, PRKACB, HPSE, BIRC5, NFE2L2, SYT4, LIN7B, AIF1L, DNM1, TPI1, PVALB, AKR1C4, ADIPOQ, PHB1, STAR, SLC22A5, TNC, TTR, RORB, GADD45A, TGFB3,
GREB1, GNAQ, CHKA, DRD4, CDK4, ATP1A2, PPL, PLCD4, FASN, MAPT, CKB, HDAC1, IDH3A, ADORA2A, HMGB2, ALB, EFNA5, TSC22D3, SELENOP, GRB2, ACSL5, ARPC4, MRPL18, EPHA7, GSR,
C3, CXCL10, ATF2, ALDOA, DCLK1, FBLN1, GUCY1B1, APLP1, ITGB5, SLC10A1, NAMPT, HTR7, PTGS1, HPCAL4, DVL1, THRA, SMOX, CCL3, HSP90AA1, TGFB1, GRIN2C, INSR, PPP5C, SLC38A3, PFDN5,
SYT12, INHBA, RHOB, IDI1, DUSP10, AANAT, FGFR1, OXT, SLC17A7, MACROH2A1, ALAS1, SLC16A1, CASP4, CGA, ANAPC1, EPHX1, GRIA3, NUCLEOLIN, NR2F2, COL11A1, ABCC4, FAM20C, ATP6V0C, PNPLA2, SOD3,
MUC1, REN, CHRNB2, NR4A1, CEBPA, EIF5A, RNF185, MMP16, UBTF, PF4, MAP3K8, CEACAM1, YWHAE, MTOR, TRH, CES2, JUND, ALCAM, CASP2, GSTM2, CD81, SYT1, EDN1, SLC6A2, SYP,
RORA, BNIP3, HIBCH, LIMCH1, TNFSF11, KLF13, LYPD3, NREP, GLS, ICAM1, PROS1, NRIP1, MPO, LBP, CHRNA4, CASP6

Gene set: Mood Disorders
Link: http://ctdbase.org/detail.go?type=disease&acc=MESH:D019964
